Organism: Gallus gallus
Source: Gene Ontology annotations
Aspect: biological process
Evidence codes: IBA biological aspect of ancestor; IEA electronic annotation

Genes annotated directly (2):
- EMILIN2 (elastin microfibril interfacer 2): involved in, IBA; IEA
- F2 (coagulation factor II, thrombin): involved in, IBA

Genes annotated directly: involved in, IEA (4):
HPSE, CD36, NFE2L2, ST3GAL4

Further genes annotated to more specific terms (5):
- THBS1 (thrombospondin 1)
- ANO6 (anoctamin 6)
- SERPINF2 (serpin family F member 2)
- F3 (coagulation factor III, tissue factor)
- HRG (histidine rich glycoprotein)

GO term: positive regulation of blood coagulation
Any process that activates or increases the frequency, rate or extent of blood coagulation.
Identifier: GO:0030194
Synonyms: up regulation of blood coagulation; up-regulation of blood coagulation; upregulation of blood coagulation
Parent terms: is a regulation of blood coagulation; is a positive regulation of coagulation; is a positive regulation of wound healing; is a positive regulation of hemostasis
Regulates: positively regulates blood coagulation
Child terms with annotated genes: activation of blood coagulation via clotting cascade (2); negative regulation of fibrinolysis (3); phosphatidylserine exposure on blood platelet (1)
